axon development
Drosophila melanogaster, Gene Ontology annotations

The progression of an axon over time. Covers axonogenesis (de novo generation of an axon) and axon regeneration (regrowth), as well as processes pertaining to the progression of the axon over time (fasciculation and defasciculation).

Identifier: GO:0061564
Parent terms: is a neuron projection development
Child terms with annotated genes: axonogenesis (307); axonal fasciculation (21); axonal defasciculation (12); axon regeneration (4)
Aspect: biological process
Further genes annotated only to more specific terms: 311
Evidence codes: IBA biological aspect of ancestor; IEA electronic annotation; IMP mutant phenotype

Genes annotated directly (4):
- LanA (Laminin A): involved in, IEA
- mas (masquerade): involved in, IMP PMID:8817456
- pros (prospero): involved in, IMP PMID:1842358
- wrapper (wrapper): involved in, IMP PMID:9856456

Genes annotated directly: involved in, IBA (6):
amos, ato, cato, dimm, Oli, tap
